Regulator: Hltf (helicase-like transcription factor)
Species: Mus musculus
Database: RegNetwork

Targets (1):
- Cdx2 (caudal type homeobox 2)
